vitamin D-dependent rickets type 2A
Caenorhabditis elegans, Alliance of Genome Resources disease annotations

A vitamin D-dependent rickets that is characterized by abnormally high levels of calcitriol and that has material basis in mutation in the gene encoding the vitamin D receptor (VDR) on chromosome 12q.

Identifier: DOID:0080884
Synonyms: generalized resistance to 1,25-dihydroxyvitamin D; HVDRR; hypocalcemic vitamin D-resistant rickets; PDDR IIA; Pseudovitamin D-Deficiency, Type IIA; rickets-alopecia syndrome
Parent terms: is a autosomal recessive disease; is a vitamin D-dependent rickets
Evidence codes: IEA electronic annotation

Associated genes (3):
- daf-12 (Nuclear hormone receptor HR3;Nuclear hormone receptor family member daf-12): implicated via orthology, IEA based on VDR (Hsa), Vdr (Rno)
- nhr-8 (Nuclear hormone receptor family member nhr-8): implicated via orthology, IEA based on Vdr (Rno)
- nhr-48 (Nuclear hormone receptor family member nhr-48;Nuclear receptor domain-containing protein): implicated via orthology, IEA based on VDR (Hsa), Vdr (Rno)
